GO term: peptidyl-hypusine biosynthetic process
Species: Macaca mulatta
Database: Gene Ontology annotations
Description: The modification of peptidyl-lysine to form hypusine, peptidyl-N6-(4-amino-2-hydroxybutyl)-L-lysine, an unusual amino acid synthesized post-translationally.
Identifier: GO:0008612
Synonyms: hypusine anabolism; hypusine anabolism from peptidyl-lysine; hypusine biosynthesis; hypusine biosynthetic process; hypusine biosynthetic process from peptidyl-lysine; hypusine formation
Parent terms: is a biosynthetic process; is a protein maturation
Aspect: biological process
Evidence codes: IEA electronic annotation

Genes annotated directly (2):
- DOHH (deoxyhypusine hydroxylase): involved in, IEA
- DHPS (deoxyhypusine synthase): involved in, IEA
